Disease: Supraventricular arrhythmia
Species: Homo sapiens
Database: DisGeNET, all sources
UMLS: C0428974
Class: Disease or Syndrome

Score 0.1 to 0.3 (13):
COL4A1 DES EMD FHL1 LMNA MT-ATP6 TTN SYNE2 SYNE1 CIZ1 CDH23 TMEM43 TTN-AS1

Score below 0.1, mostly text-mined (6):
SCN5A CALCR CALR CHI3L1 MCL1 SLC6A8
